# endoplasmic reticulum Sec complex

Organism: Canis lupus familiaris
Source: Gene Ontology annotations
Aspect: cellular component
Evidence codes: ISS sequence or structural similarity

An endoplasmic reticulum membrane-associated complex involved in the translocation of proteins that are targeted to the ER. In yeast, this complex consists of two subcomplexes, namely, the Sec61 complex and the Sec62/Sec63 complex.

Genes annotated directly (1):
- SEC61B (SEC61 translocon subunit beta): part of, ISS

Further genes annotated to more specific terms (1):
SEC63

Identifier: GO:0031205
Parent terms: is a membrane protein complex; is a endoplasmic reticulum protein-containing complex; part of rough endoplasmic reticulum membrane
Child terms with annotated genes: Sec62/Sec63 complex (1)
